Gene list: TG(22:2(13Z,16Z)/20:3n6/22:6(4Z,7Z,10Z,13Z,16Z,19Z))
Species: Homo sapiens
Database: Harmonizome dataset HMDB Metabolites of Enzymes
Link: http://www.hmdb.ca/metabolites/HMDB54529
Set type: metabolite
Association: protein-metabolite associations by manual literature curation
Measurement: association by literature curation

Genes (34):
APOA1, APOA4, APOA5, APOB, APOC3, APOE, CD36, CEL, CES1, CETP, CPT1A, CPT1B, CPT2, DGAT1, DGAT2, LIPA, LIPC, LIPE, LIPF, LIPG, LPL, MGLL, MOGAT1, MOGAT2, MOGAT3,
MTTP, P4HB, PLB1, PNLIP, PNLIPRP1, PNLIPRP2, PNPLA3, PNPLA4, SLC27A1
